# hmbx-1 (Homeobox-containing protein 1)

Organism: Caenorhabditis elegans
Source: GTRD 18.06
Method: at least one ChIP-seq meta-cluster of the factor in the promoter, -1000 to +100 bp from the transcription start site

Bound genes (12):
T03F7.14, W03C9.9, B0334.12, mrps-28, twk-5, T03F7.8, his-10, ZK265.10, Y32H12A.9, Y43F8C.22, sre-23, F32E10.10
